Organism: Xenopus laevis
Source: Alliance of Genome Resources disease annotations
Evidence codes: IEA electronic annotation

Associated genes (22):
- oprm1.L: implicated via orthology, IEA based on OPRM1 (Hsa)
- oprd1.S: implicated via orthology, IEA based on OPRD1 (Hsa)
- crhbp.S (corticotropin releasing hormone binding protein S homeolog): implicated via orthology, IEA based on CRHBP (Hsa)
- drd4.S (dopamine receptor D4 S homeolog): implicated via orthology, IEA based on DRD4 (Hsa)
- grin2a.S (glutamate receptor, ionotropic, N-methyl D-aspartate 2A S homeolog): marker via orthology, IEA based on GRIN2A (Hsa)
- grin1.L (glutamate ionotropic receptor NMDA type subunit 1 L homeolog): marker via orthology, IEA based on GRIN1 (Hsa)
- grin1.S (glutamate ionotropic receptor NMDA type subunit 1 S homeolog): marker via orthology, IEA based on GRIN1 (Hsa)
- grin2a.L (glutamate receptor, ionotropic, N-methyl D-aspartate 2A L homeolog): marker via orthology, IEA based on GRIN2A (Hsa)
- galr1.S (galanin receptor 1 S homeolog): implicated via orthology, IEA based on GALR1 (Hsa)
- galr1.L (galanin receptor 1 L homeolog): implicated via orthology, IEA based on GALR1 (Hsa)
- avp.L (arginine vasopressin L homeolog): implicated via orthology, IEA based on AVP (Hsa)
- nr3c2.L (nuclear receptor subfamily 3 group C member 2 L homeolog): implicated via orthology, IEA based on NR3C2 (Hsa)
- drd4.L (dopamine receptor D4 L homeolog): implicated via orthology, IEA based on DRD4 (Hsa)
- avp.S (arginine vasopressin S homeolog): implicated via orthology, IEA based on AVP (Hsa)
- crhbp.L (corticotropin releasing hormone binding protein L homeolog): implicated via orthology, IEA based on CRHBP (Hsa)
- nr3c2.S (nuclear receptor subfamily 3 group C member 2 S homeolog): implicated via orthology, IEA based on NR3C2 (Hsa)
- oprk1.S: marker via orthology, IEA based on OPRK1 (Hsa) | implicated via orthology, IEA based on OPRK1 (Hsa)
- oprm1.S: implicated via orthology, IEA based on OPRM1 (Hsa)
- grin2b.L (glutamate receptor, ionotropic, N-methyl D-aspartate 2B L homeolog): marker via orthology, IEA based on GRIN2B (Hsa)
- oprk1.L: implicated via orthology, IEA based on OPRK1 (Hsa) | marker via orthology, IEA based on OPRK1 (Hsa)
- ankk1.L (ankyrin repeat and kinase domain containing 1 L homeolog): implicated via orthology, IEA based on ANKK1 (Hsa)
- oprd1.L: implicated via orthology, IEA based on OPRD1 (Hsa)

Disease: opioid abuse
A substance abuse that involves the recurring use of opioid drugs despite negative consequences.
Identifier: DOID:11206
Synonyms: opioid use disorder; OUD
Parent terms: is a substance abuse
